L-aspartate catabolic process
Sus scrofa, Gene Ontology annotations

The chemical reactions and pathways resulting in the breakdown of L-aspartate.

Identifier: GO:0006533
Synonyms: aspartate breakdown; aspartate catabolism; aspartate degradation
Parent terms: is a aspartate metabolic process; is a amino acid catabolic process; is a dicarboxylic acid catabolic process; is a proteinogenic amino acid catabolic process
Aspect: biological process
Evidence codes: IBA biological aspect of ancestor; IEA electronic annotation

Genes annotated directly (3):
- ASS1 (argininosuccinate synthase 1): involved in, IEA
- GOT1 (glutamic-oxaloacetic transaminase 1): involved in, IEA
- GOT2 (glutamic-oxaloacetic transaminase 2): involved in, IEA; IBA
